Organism: Homo sapiens
Source: Enrichr library GO Biological Process 2026
Set type: genes annotated to a Gene Ontology biological process
Resource: http://www.geneontology.org/

Genes (35):
- REG3A (regenerating family member 3 alpha)
- SHOC2 (SHOC2 leucine rich repeat scaffold protein)
- ERBIN (erbb2 interacting protein)
- SRSF6 (serine and arginine rich splicing factor 6)
- CYP27B1 (cytochrome P450 family 27 subfamily B member 1)
- AQP3 (aquaporin 3 (Gill blood group))
- IL20 (interleukin 20)
- ROCK2 (Rho associated coiled-coil containing protein kinase 2)
- MED1 (mediator complex subunit 1)
- SGPP1 (sphingosine-1-phosphate phosphatase 1)
- TRIM16 (tripartite motif containing 16)
- EXTL3 (exostosin like glycosyltransferase 3)
- HOXA7 (homeobox A7)
- PKP1 (plakophilin 1)
- REG3G (regenerating family member 3 gamma)
- PRKCH (protein kinase C eta)
- DSG1 (desmoglein 1)
- ABCA12 (ATP binding cassette subfamily A member 12)
- ZBED2 (zinc finger BED-type containing 2)
- SPRR5 (small proline rich protein 5)
- NCOA3 (nuclear receptor coactivator 3)
- DSP (desmoplakin)
- ROCK1 (Rho associated coiled-coil containing protein kinase 1)
- MACROH2A1 (macroH2A.1 histone)
- ERRFI1 (ERBB receptor feedback inhibitor 1)
- FOXC1 (forkhead box C1)
- MACROH2A2 (macroH2A.2 histone)
- OVOL2 (ovo like zinc finger 2)
- ZFP36L1 (ZFP36 like 1 zinc finger CCCH-type)
- NME2 (NME/NM23 nucleoside diphosphate kinase 2)
- ZFP36 (ZFP36 zinc finger CCCH-type)
- COPS3 (COP9 signalosome subunit 3)
- ETV4 (ETS variant transcription factor 4)
- NUMA1 (nuclear mitotic apparatus protein 1)
- VDR (vitamin D receptor)

Gene set: Regulation of Keratinocyte Differentiation (GO:0045616)
